Organism: Mus musculus
Source: miEAA, GO Annotations indirect mature

microRNAs (77):
mmu-miR-5125 mmu-miR-1943-5p mmu-miR-466c-3p mmu-miR-297c-5p mmu-miR-16-5p mmu-miR-467g mmu-miR-139-5p mmu-miR-876-5p mmu-miR-15a-5p mmu-miR-3082-5p mmu-miR-3089-5p mmu-miR-362-3p mmu-miR-497a-5p mmu-miR-5135 mmu-miR-665-3p mmu-miR-1187 mmu-miR-335-5p mmu-miR-363-5p mmu-miR-181a-5p mmu-miR-96-5p mmu-miR-1907 mmu-miR-466a-3p mmu-miR-466i-3p mmu-miR-804 mmu-miR-466d-5p
mmu-miR-466f-3p mmu-miR-129-5p mmu-miR-301b-3p mmu-miR-466p-5p mmu-miR-195a-5p mmu-miR-7b-5p mmu-miR-466e-5p mmu-miR-706 mmu-miR-425-5p mmu-miR-31-5p mmu-miR-1195 mmu-miR-466k mmu-miR-466n-5p mmu-miR-466i-5p mmu-miR-759 mmu-miR-466b-3p mmu-miR-541-5p mmu-miR-182-5p mmu-miR-466e-3p mmu-miR-466d-3p mmu-miR-466a-5p mmu-miR-200a-3p mmu-miR-184-3p mmu-miR-298-5p mmu-miR-3471
mmu-miR-3099-3p mmu-miR-377-3p mmu-miR-297b-5p mmu-miR-709 mmu-miR-329-3p mmu-miR-297b-3p mmu-miR-511-3p mmu-miR-15b-5p mmu-miR-322-5p mmu-miR-10b-5p mmu-miR-3067-5p mmu-miR-136-5p mmu-miR-466o-3p mmu-miR-297a-5p mmu-miR-29a-3p mmu-miR-466p-3p mmu-miR-1198-5p mmu-miR-10a-5p mmu-miR-883a-5p mmu-miR-1199-5p mmu-miR-342-3p mmu-miR-29b-3p mmu-miR-466m-3p mmu-miR-1b-5p mmu-miR-200b-3p
mmu-miR-466l-5p mmu-miR-29c-3p

microRNA set: dynein intermediate chain binding (GO:0045505)
